Organism: Mus musculus
Source: miRecords validated targets

Validated targets (1):
- Hoxa9 (homeobox A9): PMID 18474618

microRNA: mmu-let-7a
